Immune_Bienkowska09_24genes
Homo sapiens, GeneSigDB

Table S1.  List of the most predictive genes. The first 5 genes are the best predictors of gene expression profiles of whole blood samples from rheumatoid arthritis patients who responded to TNF-blockade treatment with adalimumab  etanercept  or infliximab In the column gpi.total the GPI values are listed for each probe set as calculated by importance and clustering selection. The gpi.imp are the values based only on importance selection and gpi.clust list the values  by clustering selections.

Tissue: Immune
Study organism: Human
Platform: affy_U133Plus2
Source paper: PMID 19699293, TableS11

Genes (24):
- IKBKG (inhibitor of nuclear factor kappa B kinase regulatory subunit gamma)
- BOD1L1 (biorientation of chromosomes in cell division 1 like 1)
- SRSF2 (serine and arginine rich splicing factor 2)
- CERT1 (ceramide transporter 1)
- HDAC4 (histone deacetylase 4)
- CALM2 (calmodulin 2)
- ANKIB1 (ankyrin repeat and IBR domain containing 1)
- INIP (INTS3 and NABP interacting protein)
- CASP5 (caspase 5)
- EGLN2 (egl-9 family hypoxia inducible factor 2)
- PGK1 (phosphoglycerate kinase 1)
- DNAH1 (dynein axonemal heavy chain 1)
- SEL1L (SEL1L adaptor subunit of SYVN1 ubiquitin ligase)
- MXRA7 (matrix remodeling associated 7)
- HYPK (huntingtin interacting protein K)
- RBBP4 (RB binding protein 4, chromatin remodeling factor)
- LGALS9 (galectin 9)
- CLTB (clathrin light chain B)
- EEA1 (early endosome antigen 1)
- RER1 (retention in endoplasmic reticulum sorting receptor 1)
- HDAC5 (histone deacetylase 5)
- YIPF6 (Yip1 domain family member 6)
- ARF1 (ARF GTPase 1)
- FSCN3 (fascin actin-bundling protein 3)
